peroxisome biogenesis disorder 2A
Mus musculus, Alliance of Genome Resources disease annotations

A Zellweger syndrome that has material basis in homozygous mutation in the PEX5 gene on chromosome 12p13.

Identifier: DOID:0080477
Synonyms: PBD2A; peroxisome biogenesis disorder 2A (Zellweger)
Parent terms: is a peroxisomal biogenesis disorder; is a Zellweger syndrome
Evidence codes: IEA electronic annotation

Associated genes (2):
- Pex5 (peroxisomal biogenesis factor 5): implicated via orthology, IEA based on PEX5 (Hsa), Pex5 (Dme)
- Pex5l (peroxisomal biogenesis factor 5-like): implicated via orthology, IEA based on Pex5 (Dme)
